GO term: dTTP biosynthetic process
Species: Drosophila melanogaster
Database: Gene Ontology annotations
Description: The chemical reactions and pathways resulting in the formation of dTTP, deoxyribosylthymine triphosphate.
Identifier: GO:0006235
Synonyms: dTTP anabolism; dTTP biosynthesis; dTTP formation; dTTP synthesis
Parent terms: is a deoxyribonucleoside triphosphate biosynthetic process; is a pyrimidine deoxyribonucleoside triphosphate biosynthetic process; is a pyrimidine deoxyribonucleotide biosynthetic process; is a dTTP metabolic process
Aspect: biological process
Evidence codes: IBA biological aspect of ancestor; IEA electronic annotation; ISS sequence or structural similarity

Genes annotated directly (2):
- CG5757 (uncharacterized protein): involved in, ISS; IBA; IEA
- Ts (Thymidylate synthase): involved in, IEA
